microRNA set: NONHSAG019064
Species: Homo sapiens
Database: miEAA, NPInter mature

microRNAs (51):
hsa-miR-185-3p, hsa-miR-494-3p, hsa-miR-149-3p, hsa-miR-141-3p, hsa-miR-219a-5p, hsa-miR-670-5p, hsa-miR-130a-3p, hsa-miR-200a-5p, hsa-miR-378b, hsa-miR-205-5p, hsa-miR-211-3p, hsa-miR-330-3p, hsa-miR-331-3p, hsa-miR-378a-5p, hsa-miR-214-5p, hsa-miR-204-3p, hsa-miR-708-3p, hsa-miR-370-3p, hsa-miR-378i, hsa-miR-326, hsa-miR-202-3p, hsa-miR-6504-3p, hsa-miR-378h, hsa-miR-27b-3p, hsa-miR-28-3p,
hsa-miR-22-3p, hsa-miR-324-3p, hsa-miR-342-3p, hsa-miR-1251-5p, hsa-miR-378e, hsa-miR-200b-5p, hsa-miR-4306, hsa-miR-1298-5p, hsa-miR-486-3p, hsa-miR-3681-3p, hsa-miR-3139, hsa-miR-615-3p, hsa-miR-151a-3p, hsa-miR-532-3p, hsa-miR-665, hsa-miR-133b, hsa-miR-296-3p, hsa-miR-378c, hsa-miR-3064-3p, hsa-miR-378f, hsa-miR-200c-3p, hsa-miR-422a, hsa-miR-378d, hsa-miR-6866-3p, hsa-miR-188-3p,
hsa-miR-382-5p
